Transcription factor: MYNN (myoneurin)
Species: Homo sapiens
Database: ChEA3 tissue library, lung
Content: genes co-expressed with the factor in samples of this tissue

Co-expressed genes (300):
KLHL28, MAT2B, TANK, PTPN4, JAKMIP1, CD96, SH2D1A, PPP2R5C, TRBC1, HERPUD2, TOMM20P2, GNG2, PYHIN1, SKAP1, TRAT1, GIMAP7, RHOH, TRGC2, P2RY10, PRKCH, AOAH, LCK, SAMD3, EOMES, TRBC2,
TRGV7, PVRIG, STAT4, RP11-23J18.1, EVI2A, RLF, PPP3CC, THEMIS, SH2D2A, CDC42SE2, PRKCQ, SELPLG, CAMK4, NKG7, CST7, CLDND1, LIME1, CD2, RORA, TIGIT, DEF6, CD247, RAC2, CD3E, LPXN,
PTPRC, CEP85L, CYTIP, PTPN7, TOPORS, IFITM1, GPR174, GZMH, PTPRCAP, FCMR, SP4, LEPROTL1, CLEC2B, GPR171, PTPN22, FASLG, CD69, ARHGEF3, CYFIP2, CCL4, KLRK1, BTG1, ARHGAP25, PSTPIP1, CCNH,
LY9, STK17A, KLRC4, SNAI3, GIMAP4, MAP4K1, CLEC2D, STK17B, TRAF6, C21orf91, IL2RG, GABPB1, RASGRP1, RASAL3, ARID4B, CCSER2, CBLB, SLC71A1, UBASH3A, TRAC, ITM2A, CRTAM, RP11-75L1.2, DUSP2, RP11-705C15.2,
PEBP1P3, APOBEC3H, TBX21, ITGB7, ARAP2, GFI1, KLRC4-KLRK1, ANKRD49, ITGA4, SIT1, APOBEC3G, GPBP1, CXCR6, ZMYM5, SARAF, PRF1, SP140, S1PR4, GPR25, DENND2D, CORO1A, ARPC2, NELL2, KMT2E, RP4-583P15.14,
CD244, GZMM, FYN, IL32, ADA, TNFSF8, NCK1, ZNF654, ZNF800, CNBP, HCST, KBTBD2, LCP1, RASA2, TAF7, PTGER4, CD48, ZNF14, CD8A, PARP8, CBLL1, NFATC2, MCUB, CRLF3, CD53,
PSME1, IL21R, TBCC, SUPT3H, CD8B, CXCR4, CTD-2021K4.1, TBC1D10C, ATF7IP, GZMB, ZAP70, RASSF1, NCR3, RP4-742C19.12, PIK3IP1, SCML4, RNF113A, GGNBP2, TRGC1, RESF1, PIM1, STN1, CXCR3, ACAP1, GZMK,
PTGES3P2, SLA, CTSW, GZMA, IGFLR1, ICAM3, TRMO, IFNG, BUB3, PRDM1, RP11-271C24.3, RP11-16E23.4, SASH3, KLRG1, OXNAD1, RSBN1, RAB8B, SEPTIN1, ZNF410, PSMB10, SS18L2, MORC3, TRAF3IP3, ZNF184, APBB1IP,
CD3D, ARHGAP15, RP11-572P18.1, UBE2L6, TERF2IP, IL2RB, ITGAE, SYTL3, FAS, BCL11B, GAB3, KCNA3, RASSF5, PRKACB, SLAMF7, INPP5D, ARL4C, COQ10B, PTGER2, RGS14, CD5, MATK, IKZF1, LYSMD2, ADGRG5,
IPCEF1, PLEKHF1, KLRC1, TOX, TAGAP, TAP1, ABI3, TIFA, RNF34, ZNF420, IGHV1OR15-1, RP11-294C11.4, ABCD2, TRAV8-2, PTGDR, PNRC1, IL16, RGS1, AC013264.1, ANKRD44, GPR18, PTPN2, NHERF1, TMSB4XP4, PITPNC1,
TRBV6-1, ID2, ARHGAP9, ZNF644, C3orf38, LAG3, PDCD1, DENND1C, XCL2, KLF12, ARRDC5, IL12RB2, CDC37L1, ATF2, TRGV8, IL27RA, CD200R1, KLRC3, RAPGEF6, ZBTB1, WTAP, ZNF394, SPCS2P4, PLAAT4, GBP2,
LSP1, CENPC, ELF1, CD3G, TRBV7-9, GTF2B, FTH1P22, KLRC2, ICOS, SLC25A38, HMGN4, CTC-432M15.3, RPS6P25, PPP1R12A, EMB, TRGV10, FGFR1OP2, CWF19L2, TDP1, ZNF683, ARHGDIB, RP11-217O12.1, TRGV2, JAK3, TRBV20-1
